Set: glial filament
Species: Homo sapiens
Database: Harmonizome dataset COMPARTMENTS Text-mining Protein Localization Evidence Scores
Description: An intermediate filament composed of glial fibrillary acidic protein (GFAP) and found in astrocytes. (Gene Ontology, GO_0097426)
Set type: cellular component
Association: protein-cellular component associations from automated text-mining of biomedical literature
Measurement: association by text-mining

Genes (53):
GFAP DES DSP MBP QPRT VIM KRT4 CYBRD1 PADI2 SYP YWHAG CRYAB ENO2 B4GALNT1 GRIK4 NES DNM2 SNRNP40 NEO1 VPS72 GLUL KRT7 IFNB1 CHPF S100B
TACR2 CA4 CHRM2 CHRM3 CHGA ANXA2 MYOC PSD KRT20 TMOD4 GRP CHKA SRRM1 KL FPR1 CNTN2 KRT8 DLK1 RICTOR CSNK2B NTN1 GAN NEFH SLC6A1 B3GAT1
ARHGDIA SLC11A2 EZR
